# choline-phosphate cytidylyltransferase activity

Organism: Homo sapiens
Source: Gene Ontology annotations
Aspect: molecular function
Evidence codes: EXP inferred from experiment; IBA biological aspect of ancestor; IDA direct assay; IEA electronic annotation; ISS sequence or structural similarity; TAS traceable author statement

Catalysis of the reaction: CTP + choline phosphate = diphosphate + CDP-choline.

Genes annotated directly (2):
- PCYT1A (phosphate cytidylyltransferase 1A, choline): enables, IDA PMID:10480912; EXP PMID:30559292; TAS PMID:7918629; IEA; 2 more
- PCYT1B (phosphate cytidylyltransferase 1B, choline): enables, IDA PMID:10480912; TAS PMID:9593753; IEA; IBA

Identifier: GO:0004105
Synonyms: CTP:choline-phosphate cytidylyltransferase activity
Parent terms: is a cytidylyltransferase activity
